Organism: Sus scrofa
Source: Gene Ontology annotations
Aspect: cellular component
Evidence codes: IEA electronic annotation

Genes annotated directly (1):
- CDK1: part of, IEA

GO term: cyclin A2-CDK1 complex
A protein complex consisting of cyclin A2 and cyclin-dependent kinase 1 (CDK1). Cyclins are characterized by periodicity in protein abundance throughout the cell cycle. Cyclin-dependent kinases represent a family of serine/threonine protein kinases that become active upon binding to a cyclin regulatory partner.
Identifier: GO:0097122
Parent terms: is a cyclin-dependent protein kinase holoenzyme complex
